# hyperosmotic stress resistance: decreased (glycine betaine | sodium chloride)

Organism: Saccharomyces cerevisiae S288C
Source: Saccharomyces Genome Database phenotype annotations

Genes whose perturbation gives this phenotype (1):
- HNM1 (Hnm1p): null, classical genetics PMID:16487344

Parent terms: is a hyperosmotic stress resistance: decreased
